PPP1R14D (Homo sapiens): relations recorded in MSigDB transcription factor motif sets

PPP1R14D has its expression controlled by HNF4A; NR2F2; PITX2; SOX9.